microRNA set: DMTN
Species: Homo sapiens
Database: miEAA, NPInter mature

microRNAs (3):
hsa-miR-93-3p, hsa-miR-23b-3p, hsa-miR-149-3p
